Organism: Dictyostelium discoideum
Source: Gene Ontology annotations
Aspect: molecular function
Evidence codes: IEA electronic annotation; ISS sequence or structural similarity

Genes annotated directly (1):
- adh5 (alcohol dehydrogenase, class 3): enables, ISS; IEA

GO term: S-(hydroxymethyl)glutathione dehydrogenase (NAD+) activity
Catalysis of the reaction: S-(hydroxymethyl)glutathione + NAD+ = S-formylglutathione + NADH + H+.
Identifier: GO:0106322
Parent terms: is a S-(hydroxymethyl)glutathione dehydrogenase [NAD(P)+] activity
